# pontocerebellar hypoplasia type 16

Organism: Rattus norvegicus
Source: Alliance of Genome Resources disease annotations
Evidence codes: IEA electronic annotation

A pontocerebellar hypoplasia characterized by hypotonia and severe global developmental delay apparent from early infancy that has material basis in homozygous or compound heterozygous mutation in the MINPP1 gene on chromosome 10q23.2.

Associated genes (1):
- Minpp1 (multiple inositol-polyphosphate phosphatase 1): implicated via orthology, IEA based on MINPP1 (Hsa)

Identifier: DOID:0112333
Synonyms: PCH16
Parent terms: is a autosomal recessive disease; is a pontocerebellar hypoplasia
